microRNA set: cerebral cortex GABAergic interneuron development (GO:0021894)
Species: Rattus norvegicus
Database: miEAA, GO Annotations indirect mature

microRNAs (1):
rno-miR-124-3p
